Pathway: Ethylmorphine Action Pathway
Species: Homo sapiens
Database: SMPDB, Enrichment Map gene sets
Identifier: SMP0000681

Genes (30):
- ADRA1A (adrenoceptor alpha 1A)
- ATP1A1 (ATPase Na+/K+ transporting subunit alpha 1)
- ATP1A2 (ATPase Na+/K+ transporting subunit alpha 2)
- ATP1A3 (ATPase Na+/K+ transporting subunit alpha 3)
- ATP1A4 (ATPase Na+/K+ transporting subunit alpha 4)
- ATP1B1 (ATPase Na+/K+ transporting subunit beta 1)
- ATP1B2 (ATPase Na+/K+ transporting subunit beta 2)
- ATP1B3 (ATPase Na+/K+ transporting subunit beta 3)
- ATP1B4 (ATPase Na+/K+ transporting family member beta 4)
- CACNA1A (calcium voltage-gated channel subunit alpha1 A)
- CACNA2D2 (calcium voltage-gated channel auxiliary subunit alpha2delta 2)
- CACNB1 (calcium voltage-gated channel auxiliary subunit beta 1)
- CHRNA4 (cholinergic receptor nicotinic alpha 4 subunit)
- CHRNB2 (cholinergic receptor nicotinic beta 2 subunit)
- DRD1 (dopamine receptor D1)
- FXYD2 (FXYD domain containing ion transport regulator 2)
- GRIN1 (glutamate ionotropic receptor NMDA type subunit 1)
- GRIN2A (glutamate ionotropic receptor NMDA type subunit 2A)
- GRIN3A (glutamate ionotropic receptor NMDA type subunit 3A)
- HTR1A (5-hydroxytryptamine receptor 1A)
- KCND2 (potassium voltage-gated channel subfamily D member 2)
- KCNIP2 (potassium voltage-gated channel interacting protein 2)
- OPRM1 (opioid receptor mu 1)
- PCSK2 (proprotein convertase subtilisin/kexin type 2)
- POMC (proopiomelanocortin)
- SCN10A (sodium voltage-gated channel alpha subunit 10)
- SCN1B (sodium voltage-gated channel beta subunit 1)
- SLC6A2 (solute carrier family 6 member 2)
- SLC6A3 (solute carrier family 6 member 3)
- SLC6A4 (solute carrier family 6 member 4)
